histone H3K4me3 reader activity
Danio rerio, Gene Ontology annotations

A histone reader that recognizes a histone H3 trimethylated at lysine 4.

Identifier: GO:0140002
Parent terms: is a histone H3 reader activity
Aspect: molecular function
Evidence codes: IBA biological aspect of ancestor; ISS sequence or structural similarity

Genes annotated directly (5):
- zgc:152774 (zgc:152774): enables, IBA
- phf8 (PHD finger protein 8): enables, ISS
- spina (spindlin a): enables, IBA
- phf2 (PHD finger protein 2): enables, ISS
- rag2 (recombination activating gene 2): enables, ISS
